# CP

Organism: Homo sapiens
Source: miEAA, NPInter mature

microRNAs (45):
- hsa-miR-130a-3p
- hsa-miR-130b-3p
- hsa-miR-1323
- hsa-miR-138-2-3p
- hsa-miR-140-3p
- hsa-miR-15b-3p
- hsa-miR-181a-3p
- hsa-miR-181b-5p
- hsa-miR-181c-3p
- hsa-miR-181d-5p
- hsa-miR-186-3p
- hsa-miR-187-3p
- hsa-miR-2117
- hsa-miR-218-1-3p
- hsa-miR-23a-3p
- hsa-miR-29b-2-5p
- hsa-miR-3143
- hsa-miR-3149
- hsa-miR-3157-5p
- hsa-miR-338-3p
- hsa-miR-4262
- hsa-miR-4289
- hsa-miR-485-3p
- hsa-miR-497-3p
- hsa-miR-509-3p
- hsa-miR-520g-3p
- hsa-miR-520h
- hsa-miR-543
- hsa-miR-548a-5p
- hsa-miR-548b-3p
- hsa-miR-548c-3p
- hsa-miR-548d-3p
- hsa-miR-548h-5p
- hsa-miR-548i
- hsa-miR-548j-5p
- hsa-miR-548k
- hsa-miR-548n
- hsa-miR-548o-3p
- hsa-miR-548w
- hsa-miR-559
- hsa-miR-575
- hsa-miR-587
- hsa-miR-802
- hsa-miR-887-3p
- hsa-miR-942-5p
